Organism: Homo sapiens
Source: Enrichr library DisGeNET
Set type: genes associated with a disease
Resource: https://www.disgenet.org

Genes (17):
- COL5A1 (collagen type V alpha 1 chain)
- LMX1B (LIM homeobox transcription factor 1 beta)
- SMOC1 (SPARC related modular calcium binding 1)
- NPSR1 (neuropeptide S receptor 1)
- PDLIM5 (PDZ and LIM domain 5)
- MEFV (MEFV innate immunity regulator, pyrin)
- AK1 (adenylate kinase 1)
- LDB1 (LIM domain binding 1)
- ASS1 (argininosuccinate synthase 1)
- PAX2 (paired box 2)
- NPS (neuropeptide S)
- GHRHR (growth hormone releasing hormone receptor)
- GSN (gelsolin)
- ABL1 (ABL proto-oncogene 1, non-receptor tyrosine kinase)
- MTTP (microsomal triglyceride transfer protein)
- PTLAH (patella aplasia-hypoplasia)
- CD2AP (CD2 associated protein)

Gene list: Nail-Patella Syndrome
